Cell type: Microglial cell, Eye
Species: Mus musculus
Database: CellMarker 2.0
Cell Ontology: CL:0000129
Papers: Cell-Type-Specific Complement Expression in the Healthy and Diseased Retina. Cell reports 2019 (PMID 31775049) | Single-cell transcriptomics of suprachiasmatic nuclei reveal a Prokineticin-driven circadian network. The EMBO journal 2021 (PMID 34487375)
Tissue: Eye
Condition: normal

Marker genes (3):
- C1qa (complement component 1, q subcomponent, alpha polypeptide): review (PMID 34487375)
- Ly86 (lymphocyte antigen 86): review (PMID 34487375)
- Tmem119 (transmembrane protein 119): experiment (PMID 31775049)
